# GO0002381 immunoglobulin production involved in immunoglobulin mediated immune response

Organism: Homo sapiens
Source: miEAA, miRWalk GO mature

microRNAs (1):
hsa-miR-335-5p
